EZH1 (enhancer of zeste 1 polycomb repressive complex 2 subunit)
Homo sapiens, TransmiR v3, ChIP-seq

Level 1: binding at a predicted promoter (4):
hsa-mir-12136, hsa-mir-3648-2, hsa-mir-10396a, hsa-mir-663a

Level 2: binding at a promoter supported by high-throughput data (2):
- hsa-mir-4461
- hsa-mir-4485
